Organism: Homo sapiens
Source: Harmonizome dataset HMDB Metabolites of Enzymes
Set type: metabolite
Association: protein-metabolite associations by manual literature curation
Measurement: association by literature curation

Genes (34):
CETP, LIPE, CD36, APOA1, CEL, DGAT1, MOGAT1, LPL, LIPC, DGAT2, LIPF, MGLL, P4HB, CPT2, PNLIPRP2, PNPLA3, APOA5, PNPLA4, APOA4, APOB, LIPG, MOGAT2, LIPA, SLC27A1, CES1,
CPT1B, PNLIP, PNLIPRP1, APOE, MTTP, MOGAT3, CPT1A, APOC3, PLB1

Gene set: TG(16:0/20:2n6/20:3(5Z,8Z,11Z))
Link: http://www.hmdb.ca/metabolites/HMDB44315
